Set: TG(16:1(9Z)/20:4(5Z,8Z,11Z,14Z)/20:3n6)
Species: Homo sapiens
Database: Harmonizome dataset HMDB Metabolites of Enzymes
Link: http://www.hmdb.ca/metabolites/HMDB48841
Set type: metabolite
Association: protein-metabolite associations by manual literature curation
Measurement: association by literature curation

Genes (34):
CETP, SLC27A1, PNPLA3, MOGAT3, LIPG, LPL, CPT2, CD36, LIPE, PNPLA4, LIPC, APOC3, CPT1B, CES1, APOA1, MTTP, MOGAT2, APOB, DGAT2, MGLL, PNLIP, APOE, APOA5, LIPA, P4HB,
PNLIPRP1, CEL, DGAT1, PNLIPRP2, MOGAT1, PLB1, CPT1A, LIPF, APOA4
